intestine
Homo sapiens, TISSUES (Jensen lab), knowledge channel; confidence from 1 to 5

The tubular part of the alimentary canal that extends from the stomach to the anus.

Identifier: BTO:0000648
Parent terms: part of gastrointestinal tract
Child terms with annotated genes: intestinal mucosa (99); intestinal muscle (2); small intestine (507); large intestine (1092); intestinal epithelium (13); colorectum (1092); ileocecum (49)
Aspect: BrendaTissueOBO

Genes annotated directly: confidence 4, UniProtKB-RC (1578):
VSIG10, DEPP1, RPS29, BTNL8, PRSS8, SLTM, EIF4E, APOB, HHLA2, RALGPS1, IL17RE, SLC71A1, APIP, EEF1AKMT3, PRPF4, TMED10, PLA2G4F, PIGG, FHOD3, PIMREG, KRTCAP2, AQP10, UVSSA, FBP2, CNN1,
PTPRR, GFM2, VPS52, SNCG, PSKH1, OLFM4, SLC23A1, FOXI1, MAMDC2, PLEKHA3, KCNK15, CBLIF, HOXB5, DUS2, KITLG, ADCK5, METTL18, BLTP1, DENND1C, MTARC2, HOXD10, PIGR, PRICKLE3, CD82, MEPCE,
MYL6, PMPCA, TRIM8, CD177, SLC39A3, EDC4, USH1C, DNAJB5, RARG, MAGI3, ZWINT, PSMB10, SNX2, OGFOD2, OTUB1, SRSF6, VSIG2, ZDHHC7, ELMO3, CCDC22, GIN1, ODAPH, ZNF212, E7EQL1_HUMAN, SRPRB,
KHNYN, ACTRT3, RNF32, PEX26, SNRNP25, RELA, ZNF250, FAM234A, PAX4, NUDT13, DOK3, REG3A, TSPAN1, SCN5A, DLX2, FBXL19, DNAAF2, PEX11A, CHCHD1, SIRT7, ANG, HERPUD2, FLVCR1, CNNM2, AOX1,
FSTL4, CASD1, CAPRIN1, SLC38A6, ABCF2, SLC35B2, HFE, PRKCZ, FAU, LRRC19, TMEM61, ZFP64, DNAJC10, KCNJ13, ATP4B, LSR, H2AC15, GALR1, WSB1, TSEN2, DUSP3, KLKB1, NAA16, CREB3L1, GTF3C2,
DNAJA3, SMAP1, HNF1B, ERAL1, LGALS9, C8G, EPN3, APOA4, ST13, ACSL5, PYY, RPL37, SBF2, ST7, UBE2E1, ICOSLG, VIRMA, ARMC7, ASB8, ST6GALNAC6, GNE, PLS1, ANXA10, SLC5A6, ARSB,
TMEM125, ERCC6L, HMBOX1, SLC22A2, TP53, DOCK10, SEMA4D, FMO1, ZNF394, ZZZ3, ATP11B, GON4L, BIVM, RPL15, GLUL, PPP2R5D, SLC35H1, HSD17B11, H2AC16, SLC25A16, FGFR4, NAALADL1, DIO3, FNTA, MED18,
ERC1, USP34, CXCR3, UGT1A10, MEP1B, RPS5, TFF3, LGALS9C, TRNAU1AP, MARS1, EXOC3-AS1, HELQ, MANF, PHETA2, SPAG16, WFDC2, ARHGEF19, ELOC, CENPN, DEFA5, IL37, SHROOM3, MAP3K10, LARP1B, ZNF524,
ADGRG5, ASPHD1, SURF1, CUX1, SGIP1, A1CF, SAE1, STARD5, SIGIRR, PGA5, STUB1, SH3RF2, TERF2IP, ACTN1, SPRTN, CD109, CXCR4, TIPE2, ATF7, FTL, METTL25, CDK5RAP1, DHRS11, ESYT3, EFHC2,
HDAC11, GOSR2, LYG1, EIF3L, ADTRP, EDEM2, CHMP4C, LYPLA2, ZCCHC7, ZNF579, VPS45, POPDC2, CALB2, MGME1, ACOX1, HSPG2, ZNF483, PAG1, RANBP3, CKMT1B, MGAM, SERPINB1, SPMIP4, TNFRSF10B, GIPR,
LSAMP, OSBPL2, BLCAP, ADGRF1, CTNNA1, RPL5, PPHLN1, BOD1L1, CWH43, KIF20B, SCAP, ZNF280D, PRKAA1, ZNF217, GPR107, ASB7, ZRSR2P1, MRPL11, ATG16L1, BIN2, THOC5, LMO2, CLMN, PLOD3, ORMDL3,
CERS6, P4HB, PHF23, EXOC3, USP22, MED1, LIMA1, CERS5, EFNA3, STK16, LGALS3BP, PECR, CBR4, CD79B, PLIN3, MFSD11, PROC, NAA50, PCDH18, MUC17, MYH11, LGALS9B, ABLIM3, CLU, CBLB,
ZNF529, RORC, CPE, BMP4, DISP1, FPGT, SLC29A1, VPS16, ZNF816, FKTN, NOSTRIN, HSP90AB1, ANKRD9, NDE1, GCHFR, UBXN1, RPS2, SMTN, LRRFIP2, TMEM187, GSTM1, TBC1D9B, HMGB1, UTP6, PLEKHA1,
ZFAND1, AFTPH, TFB2M, YY1AP1, SLC30A9, BTG1, EGF, ZNF655, CYP4F2, LEFTY1, ABT1, ASS1, RBP2, HMGN3, PITPNM1, FAM50A, AP3B2, SLC22A7, MOCS1, C1QTNF1, CES2, TMEM39B, GATD1, TRAPPC11, CTSL,
SERPINB5, LUM, CSDC2, TRPV5, FAM111A, FDX2, SMYD3, IFI27L1, FHIT, POU2AF3, DNA2, ATF7IP, KIF24, AHNAK2, CKMT1A, NR1I3, COQ6, UPP1, PYCARD, FBXO22, ATP10B, NOXA1, C17orf78, LNX2, BTNL3,
SAMD9, BPGM, ARL15, SUGP2, KAZALD1, STXBP6, GIPC2, ERLIN2, NSUN3, STOML1, ADH1B, DNMT3B, POU2F3, LMLN, SOAT2, TADA3, ADGRL3, GPBP1L1, ZNF513, IFIT1, WDR83OS, SLC35D2, MUC12, FHIP1B, P4HTM,
KIF16B, AGRN, RHEBL1, PTPRB, SLC51A, STN1, NKAIN3, IRF2BP1, SPIB, DHRS3, ARL14, MRPS7, AKAP7, TCTN1, VIPR1, COLGALT2, RETREG1, FAM114A1, MYCT1, HLX, DEFA6, SLC6A18, MEP1A, METAP2, TNS2,
CRABP2, HACD3, DNAJC19, CLDN2, CPPED1, ATRIP, RSL1D1, TXNDC15, CHN1, CLDN8, SERPINA4, PFN1, CD164, CLEC18A, ANPEP, SULF2, SMAP2, CEP89, WDR1, BOLA3, VPS35, GSDMB, RETNLB, PLSCR1, SERPINA1,
NEK3, LYZ, IL15, AQP2, DEAF1, GEMIN6, HEATR6, HPS3, SLC28A2, TRAF2, RNASE3, DEFB1, TMIGD1, RPL21, THNSL2, GGT6, CNDP2, NELL2, APOBEC1, AHCYL1, SLITRK6, MTMR8, INSL5, BCAS3, ASCC2,
IMPDH2, SLC39A5, TP53I13, GSN, MPPED2, UNC5CL, CENPU, COG4, EI24, VPS8, MICAL2, CACNB2, MUC5AC, PLAGL1, FAH, NMUR2, AHCYL2, TACR2, TXNDC12, NIPSNAP2, NLRX1, FAM222B, TMEM134, DHX58, CNPPD1,
FA2H, SLC28A1, BTNL9, DDX21, TCP1, EMB, SCNN1A, UBXN11, TRMT1, ARFGEF3, FERMT1, PPP1R26, DHRSX, BRD3, LIF, LGALS4, CDC20, C2CD4A, RNF186, H2AC17, STX3, NKX2-3, GSKIP, SUPT3H, EXOSC2,
PKP3, DDX24, TLE1, SEMA4A, LRG1, DRC3, FOS, APPL2, SMS, CD300LF, RAB1A, HACD4, HIBCH, ZNF507, RGN, STX12, TMEM248, SNAP47, CHN2, POGZ, OTUD5, RNF166, RNF111, TRIP10, LSG1,
CFAP410, CD58, ADCY10, HTR3B, SLC38A12, ABHD17A, PIF1, TM4SF20, RHOF, GNPNAT1, HCK, SLC10A2, PGA3, WDFY3, AKR7A3, SLC12A8, IMMT, CDCA8, TM9SF2, SUMF2, NUFIP1, WDR33, FOXRED2, SLC2A3, GAPVD1,
PODN, ZNF616, DHX32, CLCA4, HAUS7, GALNT12, CHST5, CHD8, AK4, MOGAT2, ISOC2, FAM13A, RNF167, HTR2B, TPD52, HEPH, RNASE2, CAMKMT, SOD3, GRM8, KRTAP13-3, COQ8A, ZNF22, PRPF6, ARHGDIA,
NTRK1, RGS14, KCTD9, TASP1, ANKRD50, RPL24, RHOJ, DPP4, ADH6, KLHL24, UCK1, DNAJB12, AEN, PIM3, SLC5A9, TMEM107, NEMF, KIAA1191, HTR3A, FBXL5, FAM3A, GUCA2B, PQBP1, DOCK2, CDCA4,
SLC6A7, ARMCX4, MDP1, PGAP3, TMEM185B, HDHD3, KIAA1549, VPS26A, ISG15, TMEM139, CHCHD5, ENDOV, ETS2, NRIP2, TSEN15, LONRF3, ASIC5, TDG, STC1, MORF4L1, KRT18, CA9, NAGS, SLC2A5, POF1B,
CLCN3, FLAD1, MFSD6, PCNX2, CAB39, GALE, TMEM200A, TMEM184C, SERPINB6, ARHGEF10, SPG7, MPZL3, PPP4R3A, POLR2J, RPL39, TMEM183A, FAM3C, NEUROG3, SPRING1, NFIB, SPINT2, L3MBTL2, CYP27A1, ACD, MREG,
KLHL15, TET3, UFM1, LMNA, PSTK, NRF1, TGFA, HDAC7, FAM131A, NIPSNAP1, SLC14A1, CARF, SLC17A4, NR2C1, ZNF248, MTERF4, SMG8, PAQR5, TCEANC, TAF1B, PSEN2, PPP1R37, CGNL1, DVL2, FUZ,
RPS6KA1, CLDN7, RECQL5, RAB3IL1, ADAMDEC1, GAREM1, IL12RB1, TMEM54, AK1, TBCD, SLC17A5, ETV4, NMNAT3, SHQ1, TMEM205, KMT5B, ZNF586, CYB5R1, FABP1, TYW1, TFF1, CLIC6, IARS1, TSC22D3, CIMAP1D,
SMUG1, RRP7A, RNASET2, ASAP3, ZNF561, RELT, TPK1, NABP1, RHOA, FUT3, SLC13A1, INO80B, SYBU, PPP1R12A, OGG1, ACOT7, MRPS11, TOR4A, MTIF3, HADHB, POLR1A, TNPO3, LIME1, ESRP1, RASSF9,
LIPH, SIDT1, CHST12, SLC35F2, EXOC3L1, COQ10A, CLIC5, ATP8B2, MAP2, ACBD4, BKGD, CLTRN, SLC12A2, PDE9A, MYO9B, CDK5RAP3, NPRL2, CAPN13, CHST15, TAF2, TPM1, BARX2, NR1H4, ACADL, FEM1C,
SLC39A9, EMC3, PARVB, CIDEB, AGR2, STK17A, DUS1L, AOC1, LTBP3, GPRC5A, AP1M2, KATNBL1, ABCE1, CDHR3, CASP5, P3H1, PAQR7, TMCO4, NOXO1, CLEC18C, BATF2, SH3D19, DMBT1, MRPL38, BCLAF3,
XRN2, CYP2B6, SGO2, DPP3, NAA35, INTS12, CLTC, MIOX, PLBD1, H3BN98_HUMAN, H2AC13, GALNT9, TMEM80, HOXA9, ITGB7, SLC66A1, TRAPPC5, RPS19, RUVBL2, ACADM, PNPLA6, PARP8, GRHPR, DCHS2, AMDHD1,
ZCCHC10, MYO1A, PIGO, AKR1A1, DPH2, SGK2, SETDB2, URM1, MSTN, NRG1, AKNAD1, NUP160, AQP8, RPL28, IGFLR1, NOP14, PPP1R1B, Q86TU3_HUMAN, ITM2C, CHPF, KLC4, PLA2G15, TMEFF2, MYOM3, CISH,
TMEM267, RSAD1, REL, NOX1, PLEKHA5, IER2, MTTP, HAUS6, PPP1R9A, CASZ1, B4GALT4, RNH1, STT3A, TMEM86A, SLC25A34, KANSL3, SETD2, FOLH1, ITPKB, PTPN12, DHRS4L2, TAC1, P4HA3, CALML4, B3GALT5,
ATP8B4, RASAL3, ARB2A, CSGALNACT2, WBP1L, TENT5A, PID1, FGFR1, CCDC80, MS4A10, TRMO, SCAPER, LGALS12, GFM1, FKBPL, LYRM1, PEX6, ZCCHC8, PATZ1, PGPEP1, LGALS2, H1-0, DAO, MTG2, SPON2,
ANAPC1, EZR, CTSC, TUBA1C, HOXB6, ZSCAN9, ZFP2, EIF4ENIF1, TP53RK, CACNB3, DUSP6, DHX35, MICALL2, ME3, CORO7-PAM16, MT1X, SLPI, ZNF781, RAB11FIP1, HTR4, GDE1, NLGN1, SUMF1, PPM1A, ITLN2,
CORO7, HOXD9, CREB3L3, ARHGEF17, TMX3, PAFAH1B1, FAM151A, FGF19, ACOT4, ANKRD49, CDX1, MYO5B, DDAH1, DNAJB2, MELK, SLC15A1, ARHGAP29, ALDH18A1, TMC7, FAM161A, CEACAM7, CCL7, CLCA1, ACTR6, OXCT1,
ETV7, PSME3IP1, KCTD5, GGT5, TMPRSS4, PKNOX2, DROSHA, SLC44A3, MRAP2, LAMB1, SS18L1, MAFF, SLC26A6, SLU7, TRIT1, PODNL1, SRSF5, ANGPT1, GDAP2, PAPSS2, IAH1, WDR55, FRMD8, GDA, TRPV4,
FKBP8, MTERF1, GPX3, ATP2C2, WDR77, ACTR3B, PTTG1IP, GUCA2A, FAAH2, SART1, GANC, QPCTL, YWHAZ, MRPS12, MRPL34, MAIP1, NSUN4, GREM1, RETSAT, DCAF10, CYP4F11, CSTPP1, DHDH, MFN1, B3GNT6,
SUSD2, ANXA9, TGFB1, CHP2, GLUD1, NBL1, TMEM214, SMIM3, RAB22A, DPP9, ILF3, CLINT1, ANKMY2, C1R, ZG16, RPS21, SPDEF, ZNF496, KLC3, MAP3K9, NDUFA9, CTSO, GOLIM4, CFD, MS4A12,
ATL2, SEMA4B, GDPD3, FILIP1, MBTD1, FTSJ3, ARL6IP1, PRRC2C, ARSD, SPATA20, ACKR5, SDCBP, AZGP1, AKR1E2, ZC4H2, PDE10A, SLC25A39, CIDEC, WDR44, PTGDR, SLC9A3, SLC27A2, ETFDH, LTB, PHF20L1,
EDN2, TTI2, ILK, ZNF573, CSNK1G2, TRMT2B, GHDC, ADAT2, MSMO1, SLC19A1, SLC5A12, MTAP, C16orf89, SOX10, KIF21A, CTBP2, CLEC2B, AP3S2, SOD2, CYP4F12, PMS2, TSPAN8, RPL26, SLC19A2, PLCD3,
HSD3B2, HLA-DRB1, GATAD2A, SLC35B3, SNRPF, DPYS, TMEM45B, CD59, TM2D3, WNT11, CNOT8, SVEP1, SMPDL3B, YRDC, CA7, YTHDF1, PSG3, BAIAP2, SOD1, MYLK, DNTTIP2, TADA2B, NIPA2, USP48, RPL18,
SRSF9, ZNF644, TPM2, TCF19, CRIP1, GGNBP2, SPDL1, ACOX2, DAP3, PDCD6, SQLE, TMEM184A, CYP4A11, DOK4, TP73, NOB1, SNX7, EPS8L3, HMOX2, SLC25A40, AKAP1, ITGA9, ADIPOR2, POU2AF1, TSKU,
OSMR, MED4, ZUP1, THEMIS, RBM28, MECP2, SLC47A2, NXPE1, HOOK3, LPXN, RPS10, PDCD7, ABCC10, GCNT3, EGLN1, ANKEF1, SMARCD2, SLC47A1, BRAF, TRAPPC3, THUMPD2, TNFRSF21, SLC9A8, AHSA2P, MDM2,
SLC22A4, THOC7, ASMTL, RAC1, TENT4B, COASY, C3orf52, NDRG2, PTPRJ, HDAC8, NARS1, CNOT11, AP3B1, TMBIM1, AURKA, TINAGL1, SPATA7, GLB1, ASPN, TCEA3, AHI1, TSPAN33, OVCA2, MARS2, TMEM260,
TMEM39A, GKN1, AKR1B10, PLK2, AGTRAP, TIGD6, PGA4, CCL11, CYP3A5, ZNF641, CPS1, MARCHF1, ERF, CIAO3, ABCA9, PPP2R1A, MOCS2, ROBO4, MUC4, RAD17, OSBPL5, SLC2A4, UBAP1, PTPN4, SDHA,
DST, NSMF, SMR3B, ZNF562, GJB2, ATP2B1, FIG4, PHKA2, PLK1, NPHS2, FGL2, YIF1B, GLDN, SLC22A12, SLC30A5, FLVCR2, ZFR, SELENBP1, CHCHD2, TM4SF4, TRPM7, TPST2, OGT, HDX, DMAP1,
PHOSPHO1, TRABD2A, GDPD2, GTF2IRD2B, RNF19A, PHF10, VIL1, KRT20, CASC3, GAL3ST2, ALPG, FOXF1, NCBP3, PUDP, B3GNT1, SCFD2, GABARAPL1, DHX37, CXXC1, RNF121, TDP2, N4BP2L2, NMRK1, ATPSCKMT, PPP1R14D,
FBXL20, ARHGEF38, XPNPEP2, DNHD1, OAS1, CMPK1, CDC23, CDK18, CNPY3, SRI, GEMIN8, LRRC49, ANKZF1, ARHGAP32, WDR13, MYH14, ST8SIA1, LAT, TMEM161A, SLC16A9, NUP37, ZNF576, CCHCR1, FANCC, BCO1,
DCDC2, DDX51, KLK6, C14orf119, CD151, ABCB6, IGFBP4, CRADD, CYB5D2, GRAMD2B, NQO1, CTDP1, XDH, SULT1A1, CD79A, UGT3A1, TCF7L2, SLC5A4, CBX4, ACVR2A, ATP5F1A, JDP2, CDX2, FBXL12, SLC7A2,
NUP85, CHCHD4, PTPN3, SEC11A, CDK10, CYBRD1, DEPTOR, MICAL1, MLX, AASDH, TBC1D2B, REXO1, MLLT6, INPP1, ACY3, PPP1R21, DGCR6L, CFB, PGGHG, MFSD1, RP1L1, NAGPA, TSPAN3, RSRC2, HPDL,
LEO1, RNF20, FAM3D, SP1, SLC9A2, TMX1, DIDO1, ANKRD13C, GLO1, ZNF33B, RASSF6, LPP, ADAMTS5, ETFA, TTC3, PLA2G2A, GREM2, ZNF830, TRMT2A, SLC39A14, KERA, PFDN1, TBC1D23, RPL3, CCM2L,
ITLN1, ZNF555, REN, SIAH1, CARMIL1, CES3, FBXW5, UNC45A, ALG13, CDKN2AIP, SLC5A10, DMRT3, CARD6, SLC28A3, RBM15B, TFF2, PCNX1, SMYD2, STARD3, RAB17, MTRFR, CCNB1IP1, SMCO4, RIMS1, AADAC,
KRT8, TRIOBP, GAA, POT1, RPL35A, TNIP1, SPCS3, C1orf210, ATP8B1, HPSE, TEFM, SEPTIN11, DNASE1, ATP6V0D2, UBE2S, MAPKAPK3, SLC29A3, SMAGP, VRK2, PRR15, SLC61A1, ZSWIM1, STARD3NL, GUSB, POLR1D,
ESAM, STEAP3, TSPAN13, PICK1, CTSZ, SPG11, NCKAP1L, ARID5B, ZNF280C, SLC36A1, ZDHHC3, ALDH1A1, WFDC1, FABP2, PPIL4, GUF1, PRPF40B, EPRS1, TRAF3IP2, AMT, LAMTOR5, SLC35A2, PLEKHB2, LPCAT4, MTHFD2,
SNTA1, INSC, SLC22A23, GPATCH4, UGT1A8, TUT1, GIMAP6, RPS6, MGA, ELAVL1, REG4, SCEL, RBP5, CLCNKA, PRR5, APTX, CARD14, HKDC1, ARHGEF10L, C6orf89, TSC22D1, JCHAIN, RAB25, ANKRD10, XRN1,
A8K9N1_HUMAN, ZNF552, HSD17B2, NOP2, VPS33A, FCGBP, SH3BP5L, ZDHHC2, RPLP0, CCSAP, RERGL, TYW2, CACNA1C, PMF1, HMCN2, CYTL1, SLC16A1, TTC38, FUT5, SI, GLRX2, TMEM143, BCS1L, ZNF564, BTBD2,
NUP62CL, CLPTM1L, ZNF821, PCNP, RPL27A, PHF5A, ESYT2, CDCA7, SLC23A3, INTS11, MT1M, MUC2, ICA1, BANK1, BEST2, EIF4EBP1, TMEM223, ALDOC, FABP6, TMPRSS15, MMP7, SMARCC2, EEF1A2, CDC40, NOP16,
MBLAC2, SLC22A11, CCDC92, ELP6, TMTC3, KRT24, MUC20, PROM1, HPGD, PTGER3, STAP2, SLC34A2, DBR1, H2AC11, PDSS1, NBN, RBKS, ACTR8, RRP1, RNF38, PPIE, SLC26A3, ANXA2, RNF185, VTA1,
BSPRY, ARHGAP9, MUC13, RIPOR1, PAMR1, BRAT1, CLEC7A, MUC3A, PRDM10, PCGF2, GALNT11, ZBTB20, UBQLN4, PLAAT3, BORA, GLMP, NKAP, C2orf42, C9IZ59_HUMAN, DPEP1, ERBB3, SLC22A6, DPY19L4, IDH2, ZNF3,
NLRP3, MOB2, SERBP1, ST7L, TMEM252, ANGPT2, NECAP2, SP110, ATXN7, SNX3, PLD3, PARP12, TRPM6, CDC42EP4, DHRS9, SPINT1, NUCKS1, NXPE4, GLB1L2, MRM1, CRYAA, BTN2A1, EGLN3, CLIP1, ADAP1,
MISP, SLC41A3, HABP2
